Phenotype: ureter stenosis
Species: Mus musculus
Database: Mouse Genome Informatics, Mammalian Phenotype annotations of single-gene genotypes
Description: abnormal narrowing or constriction of the ureter
Identifier: MP:0003588
Parent terms: is a abnormal ureter morphology

Genes whose perturbation gives this phenotype (4):
- Dlg5 (discs large MAGUK scaffold protein 5): Dlg5<tm1Vv>/Dlg5<tm1Vv> PMID:17765678
- Fstl1 (follistatin-like 1): Fstl1<tm1.1Nju>/Fstl1<tm1.1Nju> PMID:22485132
- Ret (ret proto-oncogene): Ret<tm11(RET)Jmi>/Ret<tm11(RET)Jmi> PMID:16452504
- Slc41a3 (solute carrier family 41, member 3): Slc41a3<tm1a(KOMP)Wtsi>/Slc41a3<tm1a(KOMP)Wtsi> PMID:27349617
